SP3 (Sp3 transcription factor) (part 1 of 2)
Homo sapiens, TFLink, small- and large-scale evidence

Targets (6353):
A1BG, AAAS, AACS, AAGAB, AAK1, AAMDC, AAMP, AANAT, AARS1, AARS2, AARSD1, AASDHPPT, ABAT, ABCA1, ABCA2, ABCA3, ABCA7, ABCB9, ABCC10, ABCC3, ABCC4, ABCC5, ABCC8, ABCD1, ABCD3,
ABCE1, ABCF2, ABCF3, ABHD1, ABHD12, ABHD14A, ABHD14A-ACY1, ABHD14B, ABHD17A, ABHD18, ABHD2, ABHD3, ABHD4, ABHD8, ABI1, ABL2, ABLIM2, ABLIM3, ABR, ABRAXAS1, ABT1, ABTB1, ABTB3, ACAA1, ACACA,
ACAD8, ACAD9, ACADM, ACADS, ACADSB, ACADVL, ACAP2, ACAP3, ACAT1, ACBD3, ACBD5, ACBD7, ACCS, ACE, ACER2, ACER3, ACIN1, ACKR2, ACLY, ACO1, ACO2, ACOT13, ACOT7, ACOT9, ACOX3,
ACP1, ACP2, ACP6, ACSL4, ACSS1, ACSS2, ACTG1, ACTL6B, ACTMAP, ACTN1, ACTN3, ACTR10, ACTR1B, ACTR2, ACTR3, ACTR6, ACVR1, ACVR1B, ACVR2B, ACY1, ACYP1, ADAM19, ADAM22, ADAM9, ADAMTS1,
ADAMTS10, ADAMTS15, ADAMTS17, ADAMTS9, ADAMTSL5, ADAP1, ADAP2, ADAR, ADAT2, ADAT3, ADCK2, ADCK5, ADCY6, ADCY7, ADD3, ADGB, ADGRE2, ADGRE3, ADGRE5, ADGRF3, ADGRV1, ADHFE1, ADI1, ADIPOR1, ADIPOR2,
ADK, ADNP2, ADPGK, ADPRHL1, ADRA1B, ADRA2B, ADRM1, ADSL, ADSS1, ADSS2, AEN, AFF1, AFG1L, AFG2A, AFG3L2, AFMID, AFTPH, AGAP3, AGFG2, AGGF1, AGL, AGO2, AGPAT1, AGPAT4, AGTR1,
AHCY, AHCYL2, AHR, AHSA2P, AIDA, AIFM2, AIG1, AIMP2, AIP, AIRIM, AJUBA, AK1, AK2, AK4, AK6, AK7, AKAP10, AKAP12, AKAP17A, AKAP19, AKAP8, AKAP8L, AKAP9, AKIP1, AKIRIN1,
AKR1A1, AKR1D1, AKT1, AKT1S1, AKTIP, ALAD, ALDH16A1, ALDH18A1, ALDH1A2, ALDH1B1, ALDH1L1, ALDH2, ALDH3B1, ALDH6A1, ALDH7A1, ALDH9A1, ALDOA, ALDOC, ALG1, ALG10, ALG10B, ALG11, ALG12, ALG14, ALG3,
ALG9, ALKAL1, ALKBH2, ALKBH3, ALKBH6, ALKBH7, ALOX12, ALPL, ALS2, ALS2CL, AMER1, AMN, AMN1, AMOTL1, AMPD2, AMPH, AMZ2, ANAPC1, ANAPC10, ANAPC16, ANAPC4, ANAPC5, ANG, ANGEL1, ANKEF1,
ANKFY1, ANKMY1, ANKMY2, ANKRA2, ANKRD10, ANKRD11, ANKRD12, ANKRD13A, ANKRD13B, ANKRD16, ANKRD23, ANKRD24, ANKRD31, ANKRD33B, ANKRD34B, ANKRD35, ANKRD36B, ANKRD36C, ANKRD37, ANKRD39, ANKRD40, ANKRD44, ANKRD46, ANKRD50, ANKRD52,
ANKS1A, ANKS1B, ANKZF1, ANO10, ANO7, ANO8, ANP32A, ANP32E, ANXA11, ANXA4, AOPEP, AOX1, AP1B1, AP1G1, AP1G2, AP1S2, AP1S3, AP2A1, AP2B1, AP2M1, AP2S1, AP3B2, AP3D1, AP3S1, AP3S2,
AP4M1, AP4S1, AP5M1, AP5S1, APAF1, APC, APCDD1, APEH, APEX2, API5, APLF, APLP1, APMAP, APOA1, APOD, APOLD1, APOM, APOO, APOOL, APPBP2, APRT, APTX, AQP4, AQP6, ARAP2,
ARAP3, ARB2A, ARC, AREG, ARF3, ARF6, ARFGAP3, ARFIP1, ARFIP2, ARG2, ARHGAP1, ARHGAP10, ARHGAP19, ARHGAP21, ARHGAP27, ARHGAP28, ARHGAP33, ARHGAP4, ARHGAP42, ARHGAP5, ARHGDIA, ARHGEF1, ARHGEF10, ARHGEF16, ARHGEF17,
ARHGEF18, ARHGEF25, ARHGEF3, ARHGEF37, ARHGEF39, ARID1A, ARID2, ARID3B, ARID4B, ARID5A, ARIH1, ARIH2OS, ARL14EP, ARL3, ARL4D, ARL5B, ARL6IP1, ARL8B, ARMC10, ARMC5, ARMC6, ARMC8, ARMCX2, ARMCX3, ARMCX4,
ARMCX5, ARMH3, ARMH4, ARNT, ARPC4, ARPC4-TTLL3, ARPC5L, ARPP19, ARRB1, ARRB2, ARRDC1, ARRDC2, ARRDC4, ARTN, ARV1, ARVCF, ASAH1, ASAP1, ASAP3, ASB1, ASB3, ASB7, ASB8, ASCC1, ASCC2,
ASH1L, ASL, ASMTL, ASNS, ASPH, ASPSCR1, ASTN2, ASXL1, ASXL3, ATAD2, ATAD3A, ATAD3B, ATAD5, ATF2, ATF3, ATF4, ATF7, ATF7-NPFF, ATF7IP2, ATG10, ATG101, ATG12, ATG13, ATG14, ATG16L2,
ATG2A, ATG4B, ATG4C, ATG4D, ATG5, ATG7, ATG9A, ATIC, ATL2, ATN1, ATOSA, ATOSB, ATOX1, ATP10D, ATP11C, ATP12A, ATP13A2, ATP13A3, ATP13A4, ATP1A1, ATP1B3, ATP2A2, ATP2B1, ATP5F1A, ATP5F1B,
ATP5F1C, ATP5F1D, ATP5F1E, ATP5MC3, ATP5ME, ATP5MF, ATP5MF-PTCD1, ATP5MJ, ATP5PD, ATP5PO, ATP6AP1, ATP6AP1L, ATP6AP2, ATP6V0A2, ATP6V0D1, ATP6V1C1, ATP6V1D, ATP6V1E1, ATP6V1G2, ATP6V1G2-DDX39B, ATP6V1H, ATP7B, ATP8A1, ATP8B2, ATP8B3,
ATP9B, ATPAF1, ATPAF2, ATR, ATRAID, ATRIP, ATRN, ATXN10, ATXN1L, ATXN2, ATXN2L, ATXN7, ATXN7L1, ATXN7L3, AUP1, AURKAIP1, AUTS2, AVPI1, AXDND1, AXIN1, AXL, AZIN1, AZIN2, B3GALT6, B3GAT1,
B3GAT3, B3GNT2, B3GNT3, B3GNT8, B4GALNT3, B4GALT1, B4GALT2, B4GALT3, B4GALT4, B4GAT1, B9D1, BABAM1, BABAM2, BACE1, BACH1, BAG1, BAG2, BAG5, BAG6, BAIAP2, BAIAP2L1, BAIAP3, BAK1, BAP1, BARX1,
BATF3, BAX, BAZ1A, BAZ1B, BAZ2B, BBC3, BBLN, BBS1, BBS10, BBS12, BBS7, BBS9, BBX, BCAP29, BCAP31, BCAR3, BCAS3, BCAT2, BCCIP, BCL11A, BCL2L1, BCL2L12, BCL2L13, BCL2L2, BCL3,
BCL7C, BCL9, BCL9L, BCLAF1, BCORL1, BCS1L, BEND4, BEND6, BET1, BET1L, BEX2, BEX4, BHLHE23, BHLHE40, BICD1, BICRA, BICRAL, BIN1, BIRC5, BIVM, BLM, BLOC1S1, BLOC1S2, BLTP2, BLVRA,
BLVRB, BLZF1, BMAL1, BMF, BMI1, BMP1, BMP4, BMP6, BMP7, BMP8B, BNIP1, BNIP2, BNIP3L, BOD1, BOD1L1, BORCS7, BORCS7-ASMT, BPGM, BPHL, BPI, BPNT1, BPNT2, BPTF, BRCA1, BRCC3,
BRD10, BRD3, BRD3OS, BRD9, BRF2, BRI3, BRIX1, BRME1, BRMS1, BROX, BRPF1, BRPF3, BRSK1, BRWD3, BSCL2, BSDC1, BSG, BTBD2, BTD, BTF3L4, BTK, BTRC, BUB1, BUB1B, BUB3,
BUD13, BYSL, BZW1, BZW2, C10orf143, C10orf53, C10orf67, C11orf24, C11orf65, C11orf68, C11orf91, C11orf98, C12orf43, C12orf76, C14orf39, C14orf93, C15orf40, C16orf86, C17orf100, C17orf113, C17orf58, C17orf67, C17orf75, C18orf21, C18orf32,
C18orf54, C19orf12, C19orf25, C19orf38, C19orf44, C19orf48P, C1D, C1GALT1C1, C1orf122, C1orf159, C1orf216, C1orf50, C1orf52, C1orf53, C1QBP, C1QL1, C1QL4, C1QTNF6, C2, C21orf58, C21orf91, C2CD2L, C2CD3, C2CD5, C2orf15,
C2orf42, C2orf68, C2orf76, C2orf92, C3orf52, C3orf80, C4orf33, C4orf36, C4orf46, C5orf22, C5orf34, C6orf118, C6orf120, C6orf136, C6orf141, C6orf62, C6orf89, C7orf25, C8G, C8orf33, C8orf44, C8orf58, C8orf76, C8orf82, C8orf88,
C9orf43, C9orf72, C9orf78, CA13, CA2, CA5B, CA9, CAB39, CABP1, CABP5, CACHD1, CACNA1C, CACNA1G, CACNB2, CACNB3, CACNB4, CACTIN, CACUL1, CADM4, CADPS2, CALB1, CALCOCO1, CALCOCO2, CALCR, CALD1,
CALM1, CALM2, CALM3, CALR, CALR3, CAMK2G, CAMK2N2, CAMKK1, CAMKMT, CAMSAP1, CAMSAP2, CAMTA1, CANX, CAP1, CAP2, CAPG, CAPN10, CAPN12, CAPN14, CAPN15, CAPN5, CAPNS1, CAPS2, CAPZB, CARD8,
CARM1, CARMIL1, CARNMT1, CARS1, CARS2, CASK, CASP3, CASP7, CASP9, CAST, CASTOR1, CASTOR3P, CASZ1, CATSPERG, CAV2, CBFA2T2, CBL, CBLB, CBLL1, CBS, CBX1, CBX2, CBX3, CBX4, CBX8,
CC2D1A, CC2D1B, CCDC107, CCDC12, CCDC121, CCDC122, CCDC126, CCDC127, CCDC134, CCDC137, CCDC138, CCDC142, CCDC146, CCDC15, CCDC150, CCDC163, CCDC169, CCDC174, CCDC18, CCDC186, CCDC191, CCDC22, CCDC28A, CCDC28A-AS1, CCDC28B,
CCDC30, CCDC51, CCDC59, CCDC6, CCDC61, CCDC71, CCDC71L, CCDC77, CCDC8, CCDC82, CCDC85A, CCDC86, CCDC88B, CCDC9, CCKBR, CCM2, CCM2L, CCN1, CCNA1, CCNA2, CCNB1, CCNC, CCND1, CCND2, CCND3,
CCNDBP1, CCNE1, CCNF, CCNG2, CCNH, CCNI, CCNJL, CCNL2, CCNT1, CCNY, CCSER1, CCT4, CCT6A, CCT7, CCZ1, CCZ1B, CD14, CD151, CD19, CD274, CD2AP, CD37, CD46, CD59, CD70,
CD72, CD81, CD82, CD83, CD99, CDA, CDADC1, CDC16, CDC20B, CDC23, CDC25A, CDC25C, CDC26, CDC34, CDC37, CDC37L1, CDC42, CDC42BPA, CDC42EP1, CDC42EP4, CDC42EP5, CDC42SE1, CDC42SE2, CDC45, CDCA2,
CDCA3, CDCA5, CDCA7, CDCA8, CDH15, CDH2, CDH3, CDH5, CDHR1, CDHR2, CDHR3, CDIN1, CDIP1, CDK10, CDK13, CDK16, CDK17, CDK18, CDK2, CDK2AP1, CDK2AP2, CDK4, CDK5, CDK5R2, CDK5RAP2,
CDK7, CDK8, CDK9, CDKL3, CDKN1A, CDKN1B, CDKN2A, CDKN2B, CDKN2D, CDKN3, CDON, CDR2, CDR2L, CDS1, CDS2, CDV3, CDYL2, CEACAM7, CEBPB, CEBPG, CEBPZ, CEBPZOS, CECR2, CELF1, CELF6,
CELSR1, CELSR3, CEMIP, CEMIP2, CENATAC, CEND1, CENPA, CENPC, CENPH, CENPI, CENPL, CENPN, CENPO, CENPT, CENPU, CENPW, CENPX, CEP120, CEP126, CEP128, CEP131, CEP162, CEP164, CEP170, CEP19,
CEP250, CEP290, CEP295, CEP41, CEP55, CEP57L1, CEP70, CEP72, CEP78, CEP85, CEP85L, CEP95, CERK, CERS4, CERS5, CERT1, CES2, CETN2, CETN3, CETP, CFAP161, CFAP20, CFAP210, CFAP221, CFAP410,
CFAP52, CFAP53, CFAP58, CFAP69, CFAP92, CFAP96, CFAP99, CFL1, CFTR, CGA, CGB7, CGGBP1, CGN, CGRRF1, CHAC1, CHAF1A, CHCHD10, CHCHD2, CHCHD3, CHD1, CHD2, CHD4, CHD6, CHD8, CHD9,
CHDH, CHEK1, CHEK2, CHERP, CHFR, CHGB, CHI3L1, CHIC1, CHL1, CHLSN, CHM, CHML, CHMP1A, CHMP1B, CHMP3, CHMP4A, CHMP4B, CHMP5, CHMP7, CHN2, CHPF, CHRNA5, CHRNB1, CHRNB4, CHRNE,
CHST1, CHST10, CHST11, CHST13, CHST15, CHST3, CHST7, CHSY3, CIAO1, CIAO2A, CIAO2B, CIAO3, CIAPIN1, CIB2, CIC, CILP2, CIMAP3, CIMIP5, CINP, CIPC, CIRBP, CIRSR, CISD1, CISD2, CISD3,
CISH, CITED1, CITED4, CKAP2, CKAP2L, CKAP4, CKAP5, CKB, CKLF, CKLF-CMTM1, CKS1B, CLASRP, CLBA1, CLCC1, CLCN2, CLCN3, CLCN6, CLCNKB, CLDN23, CLDN3, CLDN6, CLDND1, CLEC2L, CLIC1, CLIC4,
CLN3, CLP1, CLPB, CLPP, CLPTM1, CLPX, CLSTN1, CLTA, CLTC, CLU, CLUH, CLUL1, CMAS, CMBL, CMC1, CMC2, CMC4, CMSS1, CMTM3, CMTM4, CMTM8, CMTR1, CMTR2, CNBP, CNDP2,
CNEP1R1, CNIH4, CNMD, CNN1, CNN3, CNNM2, CNNM4, CNOT1, CNOT11, CNOT12, CNOT3, CNOT4, CNOT6, CNOT6L, CNOT7, CNOT9, CNPPD1, CNPY2, CNPY4, CNR1, CNTD1, CNTN1, COA3, COA6, COA7,
COA8, COASY, COBL, COG2, COG3, COG5, COIL, COL11A2, COL13A1, COL14A1, COL1A1, COL2A1, COL4A2, COL4A3, COL4A4, COL4A5, COL4A6, COL5A1, COL5A3, COL6A2, COLEC11, COLGALT1, COMMD1, COMMD2, COMMD4,
COMMD5, COMMD6, COMT, COMTD1, COP1, COPE, COPS2, COPS5, COPS6, COPS7A, COPS7B, COPS9, COPZ1, COQ5, COQ6, COQ9, CORO1A, CORO1B, CORO1C, CORO7, CORO7-PAM16, COX10, COX11, COX14, COX16,
COX17, COX5B, COX6A1, COX6B2, COX7A2L, COX7C, COXFA4, CPAMD8, CPAP, CPD, CPEB1, CPEB3, CPEB4, CPNE3, CPNE5, CPNE8, CPOX, CPPED1, CPQ, CPSF4, CPSF7, CPT1C, CPT2, CPTP, CRACR2A,
CRAMP1, CRBN, CREB3, CREB3L2, CREBL2, CREBRF, CREG1, CRELD2, CREM, CRHR1, CRIP3, CRIPAK, CRK, CRLS1, CRMP1, CROCC, CRTAP, CRTC1, CRTC3, CRY2, CRYM, CRYZL1, CS, CSKMT, CSNK1A1,
CSNK1D, CSNK1E, CSNK1G1, CSNK1G2, CSNK2A2, CSNK2B, CSPG5, CSPP1, CSRP2, CST2, CST3, CSTB, CSTF2, CSTF2T, CSTF3, CTCF, CTDNEP1, CTDP1, CTDSP1, CTH, CTIF, CTNNA1, CTNNA2, CTNNB1, CTNNBIP1,
CTNNBL1, CTR9, CTSA, CTSB, CTSL, CTSV, CTTNBP2, CUEDC2, CUL1, CUL2, CUL3, CUL7, CUTA, CWC15, CWC25, CWC27, CXADR, CXCL1, CXCL3, CXCL5, CXCR4, CXorf38, CXorf58, CXXC1, CXXC4,
CYB561D1, CYB561D2, CYB5A, CYB5D1, CYB5D2, CYB5R1, CYB5R4, CYB5R5, CYBC1, CYBRD1, CYC1, CYFIP1, CYFIP2, CYLD, CYP11A1, CYP17A1, CYP1A1, CYP26A1, CYP26B1, CYP27A1, CYP2F1, CYP2J2, CYP2S1, CYP3A5, CYP3A7,
CYP46A1, CYP4F22, CYP51A1, CYP7B1, CYREN, CYRIB, CYSTM1, CYTH1, CYTH2, DAAM1, DAB2IP, DACH1, DACT1, DACT3, DAG1, DALRD3, DAPK3, DARS1, DARS2, DAZAP1, DBF4, DBF4B, DBI, DBNDD1, DBP,
DBR1, DBT, DBX2, DCAF11, DCAF12, DCAF15, DCAF17, DCAF6, DCAF7, DCAF8, DCAKD, DCBLD1, DCBLD2, DCDC2, DCK, DCLK1, DCLRE1A, DCP1A, DCP2, DCPH1, DCTN1, DCTN2, DCTN4, DCTN6, DCTPP1,
DCUN1D2, DCUN1D4, DCUN1D5, DDI2, DDN, DDOST, DDR1, DDRGK1, DDX1, DDX10, DDX11, DDX19B, DDX21, DDX23, DDX24, DDX27, DDX3X, DDX41, DDX46, DDX49, DDX5, DDX51, DDX59, DDX6, DEDD2,
DEGS1, DELE1, DENND1A, DENND1C, DENND2B, DENND2C, DENND3, DENND4B, DENND4C, DENND5A, DENND6A, DENR, DEPDC1, DEPDC4, DEPDC7, DEPP1, DEPTOR, DERL2, DERL3, DFFA, DGAT1, DGAT2, DGCR6L, DGKE, DGKK,
DGKQ, DGLUCY, DGUOK, DHCR7, DHDDS, DHDH, DHFR, DHODH, DHRS1, DHRS11, DHRS12, DHTKD1, DHX16, DHX32, DHX33, DHX34, DHX35, DHX36, DHX37, DHX38, DHX40, DHX58, DHX8, DIAPH1, DICER1,
DIMT1, DIP2A, DIRAS1, DIS3, DISC1, DIXDC1, DKC1, DKK3, DKKL1, DLAT, DLC1, DLD, DLEC1, DLG1, DLG2, DLG4, DLG5, DLGAP4, DLGAP5, DLK2, DLL1, DLST, DLX1, DLX4, DMAC2,
DMAC2L, DMPK, DMRT1, DMRT3, DMRTA1, DMXL1, DNA2, DNAAF19, DNAAF3, DNAAF5, DNAAF9, DNAH10, DNAH11, DNAH14, DNAH2, DNAI1, DNAI4, DNAI7, DNAJA2, DNAJA3, DNAJB1, DNAJB11, DNAJB14, DNAJB2, DNAJB4,
DNAJB5, DNAJB6, DNAJB9, DNAJC1, DNAJC14, DNAJC16, DNAJC17, DNAJC18, DNAJC19, DNAJC2, DNAJC22, DNAJC24, DNAJC25, DNAJC25-GNG10, DNAJC28, DNAJC3, DNAJC4, DNAJC5, DNAJC7, DNAJC9, DNAL4, DNASE1L2, DNASE2, DNM1L, DNM2,
DNMT3A, DNMT3B, DNPEP, DNTTIP2, DOCK4, DOK4, DOK5, DOLK, DOP1B, DPCD, DPF1, DPH1, DPH2, DPH5, DPH7, DPM2, DPM3, DPP3, DPP9, DPY19L3, DPY19L4, DPYSL2, DPYSL4, DPYSL5, DRAM1,
DRAP1, DRC3, DRC8, DRC9, DRG1, DROSHA, DSC2, DSCC1, DSE, DSEL, DST, DSTYK, DTD1, DTD2, DTL, DTWD1, DUS1L, DUS4L, DUSP1, DUSP14, DUSP28, DUSP5, DUSP6, DUSP7, DUSP9,
DUT, DYNC1I1, DYNC1I2, DYNC1LI1, DYNC2I1, DYNC2I2, DYNC2LI1, DYNLL2, DYNLT1, DYRK4, DZANK1, DZIP1L, E2F1, E2F2, E2F3, E2F5, EAF1, EAF2, EAPP, EARS2, EBF1, EBP, EBPL, ECD, ECE1,
ECE2, ECH1, ECI2, EDA, EDARADD, EDC4, EDEM1, EDEM2, EDEM3, EDF1, EEA1, EEF1A1, EEF1A2, EEF1AKMT4, EEF1AKMT4-ECE2, EEF1E1, EEF1E1-BLOC1S5, EEF2, EEF2KMT, EEIG1, EEIG2, EEPD1, EFCAB11, EFCAB12, EFCAB14,
EFCAB7, EFEMP1, EFEMP2, EFHD2, EFL1, EFNA1, EFNA3, EFNA4, EFNB1, EFNB3, EFTUD2, EGFR, EGLN2, EGLN3, EHBP1, EHD1, EHD3, EHHADH, EHMT1, EHMT2, EI24, EID1, EIF1, EIF1B, EIF2AK1,
EIF2AK3, EIF2B1, EIF2B2, EIF2B3, EIF2B4, EIF2D, EIF2S1, EIF3F, EIF3H, EIF3I, EIF3M, EIF4A1, EIF4A2, EIF4A3, EIF4B, EIF4E1B, EIF4EBP1, EIF4EBP2, EIF4ENIF1, EIF4G1, EIF4G2, EIF5, EIF5A, EIF5A2, EIF6,
ELAC2, ELAVL1, ELAVL2, ELF2, ELFN2, ELL, ELL2, ELL3, ELMO2, ELMOD2, ELMOD3, ELOC, ELOVL1, ELOVL4, ELOVL6, ELOVL7, ELP2, ELP5, ELP6, EMC10, EMC2, EMC3, EMC6, EMC7, EMD,
EMG1, EML2, EML3, EML6, EMP2, EMP3, EMX1, EMX2, ENAH, ENDOG, ENDOV, ENHO, ENKD1, ENKUR, ENO1, ENO3, ENOPH1, ENPP1, ENPP3, ENPP5, ENTPD2, ENTPD7, ENTPD8, ENTR1, ENY2,
EOLA1, EP300, EP400, EP400P1, EPAS1, EPB41, EPB41L1, EPB41L4A, EPCAM, EPG5, EPHA10, EPHA2, EPHA7, EPHB3, EPHB4, EPHX1, EPHX2, EPN1, EPOR, EPS15L1, EPS8, EPS8L1, ERAL1, ERBB2, ERBIN,
ERC1, ERC2, ERCC2, ERCC5, ERCC6L2, ERCC8, ERF, ERGIC1, ERGIC3, ERI2, ERI3, ERICH1, ERLEC1, ERLIN2, ERMAP, ERN1, ERO1B, ERP44, ERRFI1, ERVK3-1, ESCO2, ESD, ESF1, ESPN, ESR1,
ESR2, ESRP1, ESRRA, ESS2, ESYT1, ETF1, ETFBKMT, ETFDH, ETFRF1, ETHE1, ETNK1, ETNK2, ETS2, ETV1, ETV2, ETV4, EVA1B, EVA1C, EVI5L, EXD3, EXO1, EXO5, EXOC2, EXOC4, EXOC5,
EXOC6B, EXOC7, EXOSC2, EXOSC3, EXOSC7, EXPH5, EXT1, EXT2, EXTL2, EZH1, EZH2, EZR, F2, F2R, F2RL1, F3, FAAH, FAAP20, FADS1, FADS2, FAHD1, FAHD2A, FAM117A, FAM120AOS, FAM120C,
FAM124A, FAM133B, FAM135A, FAM13A, FAM149A, FAM149B1, FAM161A, FAM168A, FAM174A, FAM174C, FAM187A, FAM193A, FAM199X, FAM204A, FAM20A, FAM20B, FAM219A, FAM220A, FAM221A, FAM222A, FAM222B, FAM227B, FAM228B, FAM234A, FAM241B,
FAM24B, FAM32A, FAM3A, FAM3D, FAM43A, FAM53C, FAM86B1, FAM89A, FAM89B, FAM8A1, FAM91A1, FANCD2, FANCE, FANCG, FANK1, FARP2, FARS2, FARSA, FARSB, FASN, FASTKD1, FASTKD3, FASTKD4, FASTKD5, FAT1,
FBH1, FBLN1, FBP1, FBRS, FBXL12, FBXL13, FBXL14, FBXL17, FBXL19, FBXL2, FBXL5, FBXL8, FBXL9P, FBXO10, FBXO11, FBXO16, FBXO21, FBXO22, FBXO24, FBXO27, FBXO33, FBXO36, FBXO4, FBXO42, FBXO45,
FBXO46, FBXO48, FBXW11, FBXW2, FBXW5, FBXW7, FBXW8, FCHO1, FCHSD1, FCHSD2, FDFT1, FDPS, FDX1, FGF17, FGF2, FGF22, FGF5, FGFR1, FGFR1OP2, FGFR3, FGGY, FH, FHDC1, FHIP2B, FHIT,
FHOD1, FICD, FIGNL1, FIRRM, FIS1, FIZ1, FJX1, FKBP11, FKBP14, FKBP15, FKBP1A, FKBP1B, FKBP2, FKBP3, FKBP4, FKBP5, FKBP7, FKBP9, FKBPL, FKRP, FLAD1, FLII, FLNA, FLT3LG, FLYWCH1,
FMN1, FMNL2, FMNL3, FMO4, FMR1, FNBP4, FNDC11, FNDC3A, FNDC3B, FNDC4, FNIP1, FNTA, FNTB, FOSL1, FOSL2, FOXA1, FOXA2, FOXA3, FOXC1, FOXD3, FOXJ1, FOXL1, FOXN2, FOXN3, FOXO6,
FOXP1, FOXP3, FOXP4, FOXRED1, FOXRED2, FPGS, FPGT, FRA10AC1, FRAT1, FRAT2, FRG1, FRMD3, FRMD4B, FRMD5, FRS2, FRS3, FRYL, FSCN1, FSD1, FSTL1, FSTL3, FTO, FTSJ3, FUNDC1, FUS,
FXR1, FXR2, FXYD7, FYN, FYRD1, FZD1, FZD4, FZD7, FZD9, FZR1, G0S2, G2E3, G3BP1, G3BP2, G6PD, GAA, GAB1, GABARAP, GABARAPL2, GABBR1, GABRA4, GABRE, GABRQ, GADD45B, GALC,
GALE, GALK2, GALNS, GALNT13, GALNT18, GALNT2, GALNT6, GALNT8, GALT, GAN, GANC, GAR1, GAREM1, GARIN5A, GARNL3, GARS1, GAS2, GAS2L1, GAS7, GATA3, GATA4, GATA6, GATAD2A, GATB, GBA1,
GBF1, GBX1, GCA, GCFC2, GCHFR, GCLC, GCLM, GCNT1, GCNT2, GDE1, GDF15, GDF5, GDF9, GDI2, GDPD5, GEMIN5, GEMIN8, GET3, GET4, GFI1B, GFM1, GFM2, GFOD2, GFPT2, GFRA2,
GFY, GGA3, GGCX, GGH, GGPS1, GGT7, GHITM, GHR, GID4, GIGYF2, GINS1, GINS2, GINS3, GINS4, GIPC1, GIPR, GIT1, GJA3, GLA, GLCE, GLDC, GLI3, GLIPR1L2, GLMP, GLO1,
GLOD4, GLP1R, GLRX2, GLRX3, GLRX5, GM2A, GMCL1, GMEB2, GMNN, GMPR, GMPR2, GNA12, GNA13, GNAI2, GNAL, GNAO1, GNAQ, GNAS, GNB1, GNB2, GNB5, GNG10, GNG7, GNL1, GNL2,
GNL3, GNPAT, GNPTAB, GNS, GOLGA2, GOLGA5, GOLGA7, GOLGA7B, GOLIM4, GOLM2, GOLPH3L, GON4L, GOPC, GORASP2, GOSR2, GOT1, GPAM, GPANK1, GPAT3, GPATCH8, GPBP1L1, GPC2, GPC4, GPCPD1, GPD1L,
GPD2, GPHN, GPHRA, GPM6B, GPN1, GPN2, GPR108, GPR137, GPR137C, GPR146, GPR153, GPR157, GPR158, GPR161, GPR173, GPR3, GPR37, GPR39, GPR63, GPRASP1, GPRASP2, GPRIN1, GPS2, GPSM3, GPT2,
GPX1, GRAMD1A, GRAMD2B, GRB2, GRB7, GRHL3, GRIK3, GRIN1, GRINA, GRK3, GRK4, GRK6, GRM8, GRN, GRPEL1, GRSF1, GSDMA, GSN, GSPT1, GSR, GSTA4, GSTCD, GSTM3, GSTO2, GTF2A1,
GTF2B, GTF2E1, GTF2F2, GTF2H1, GTF2H3, GTF2H4, GTF3C1, GTF3C5, GTF3C6, GTPBP1, GTPBP10, GTPBP2, GTPBP3, GTPBP4, GTSE1, GUCD1, GUCY1B1, GUK1, GULP1, GUSB, GVQW3, GXYLT1, GZF1, H1-10, H2AX,
H2BC4, H3-3A, H4C1, H6PD, HABP4, HACD2, HACE1, HACL1, HAGH, HAGHL, HAND1, HAPLN2, HAPSTR1, HARBI1, HARS1, HARS2, HASPIN, HAT1, HAUS1, HAUS3, HAUS4, HAUS5, HAUS7, HAUS8, HAVCR2,
HAX1, HBEGF, HBP1, HCFC1, HCFC1R1, HDAC1, HDAC10, HDAC11, HDAC2, HDAC3, HDAC4, HDAC5, HDAC6, HDAC7, HDAC8, HDDC2, HDGF, HDGFL3, HDHD2, HDHD3, HDIP1, HDLBP, HEATR1, HEBP1, HEBP2,
HECA, HECTD3, HECTD4, HECW1, HECW2, HELB, HELQ, HELZ2, HERC1, HERC3, HERPUD1, HERPUD2, HEXA, HEXB, HEXIM1, HEXIM2, HEY1, HEY2, HGF, HGH1, HGSNAT, HHEX, HHIPL2, HIBADH, HIBCH,
HIC1, HIF1AN, HIGD1A, HIKESHI, HILPDA, HINFP, HINT2, HIP1, HIP1R, HIPK1, HIPK2, HIVEP1, HIVEP3, HJURP, HK2, HLA-DPB1, HLCS, HMBOX1, HMG20A, HMG20B, HMGA1, HMGA2, HMGB1, HMGB2, HMGCL,
HMGCS1, HMGN1, HMGN2, HMGN3, HMOX2, HMX1, HNRNPA0, HNRNPA2B1, HNRNPAB, HNRNPC, HNRNPD, HNRNPDL, HNRNPF, HNRNPH1, HNRNPH2, HNRNPH3, HNRNPK, HNRNPL, HNRNPU, HNRNPUL1, HNRNPUL2, HNRNPUL2-BSCL2, HOGA1, HOMER1, HOMEZ,
HOOK1, HOOK2, HOOK3, HOXA13, HOXA4, HOXA6, HOXA9, HOXB5, HOXB6, HOXB7, HOXB9, HOXC5, HOXD1, HOXD10, HP1BP3, HPCA, HPCAL1, HPF1, HPR, HPS1, HPS3, HPS4, HPS5, HPSE, HRAS,
HRH2, HS2ST1, HS3ST1, HS3ST3A1, HS3ST3B1, HS3ST5, HS6ST1, HS6ST3, HSBP1, HSCB, HSD17B1, HSD17B10, HSD17B12, HSD17B14, HSD17B2, HSD17B4, HSD17B8, HSD3B7, HSF2, HSP90AA1, HSP90AB1, HSPA13, HSPA2, HSPA5, HSPA9,
HSPB6, HSPBP1, HSPD1, HSPE1, HSPE1-MOB4, HSPH1, HTATIP2, HTATSF1, HTD2, HTR1B, HTR3A, HTRA2, HTT, HUWE1, HYAL1, HYAL3, HYCC1, HYKK, HYPK, IBA57, ICAM3, ICAM5, ICE1, ICE2, ID1,
ID3, ID4, IDH1, IDH3A, IDH3B, IDI1, IDNK, IDUA, IER2, IER3, IER3IP1, IER5L, IFFO2, IFI27L1, IFI30, IFI35, IFI6, IFNAR2, IFNGR1, IFNLR1, IFRD2, IFT122, IFT140, IFT172, IFT20,
IFT25, IFT27, IFT43, IFT52, IFT56, IFT57, IFT80, IFT81, IFT88, IFTAP, IGF2, IGF2BP3, IGF2R, IGFBP1, IGFBP2, IGFBP3, IGFBP4, IGFLR1, IGHMBP2, IGLV1-47, IGSF11, IGSF3, IGSF8, IKBIP, IKBKG,
IKZF5, IL10RA, IL11, IL12A, IL12B, IL17RA, IL17RB, IL17RC, IL5, IL5RA, ILF3, ILK, ILRUN, IMMP2L, IMPA1, IMPA2, IMPACT, INAFM1, INCA1, INCENP, INF2, ING2, INHA, INHBE, INO80B,
INO80B-WBP1, INO80C, INPP5A, INPP5B, INPP5F, INPP5K, INPPL1, INSIG1, INSIG2, INSM2, INTS1, INTS10, INTS11, INTS12, INTS13, INTS14, INTS3, INTS4, INTS5, INTS6, INTS9, INVS, IP6K1, IPMK, IPO11,
IPO4, IPO5, IPO7, IPO8, IQANK1, IQCB1, IQCH, IQGAP1, IQGAP3, IQSEC1, IQSEC2, IQUB, IRF1, IRF2BPL, IRF3, IRF9, IRS2, IRX4, IRX5, ISCA2, ISCU, ISG20, ISG20L2, ISL2, ISLR2,
ISOC1, IST1, ISY1, ISYNA1, ITCH, ITFG1, ITGA1, ITGA2, ITGA3, ITGA5, ITGA7, ITGAD, ITGAE, ITGAV, ITGB1, ITGB3BP, ITK, ITPKA, ITPR1, ITPR2, ITPRID2, ITPRIPL2, ITSN1, ITSN2, IVD,
IZUMO1, JADE1, JADE2, JAG1, JAGN1, JAK1, JAKMIP2, JARID2, JMJD6, JMJD8, JPT1, JPT2, JRKL, JSRP1, JUN, JUNB, JUP, KANK2, KANK3, KANSL1, KANSL2, KANSL3, KARS1, KAT5, KAT6B,
KAT7, KATNA1, KATNAL1, KATNB1, KATNBL1, KATNIP, KAZN, KBTBD3, KBTBD4, KBTBD6, KCNA3, KCNA6, KCNAB2, KCNB1, KCNC1, KCNC3, KCNG1, KCNG3, KCNH3, KCNH4, KCNIP2, KCNIP3, KCNJ10, KCNJ11, KCNJ4,
KCNK1, KCNK3, KCNK6, KCNN1, KCNN3, KCNQ1, KCNQ4, KCNS3, KCNV1, KCTD11, KCTD12, KCTD13, KCTD15, KCTD16, KCTD18, KCTD19, KCTD2, KCTD3, KCTD5, KCTD6, KCTD9, KDELR1, KDM1A, KDM1B, KDM2A,
KDM2B, KDM3A, KDM4A, KDM4B, KDM4D, KDM5A, KDM5B, KDM8, KDR, KDSR, KGD4, KHDC1, KHDC4, KHDRBS1, KHSRP, KIAA0040, KIAA0319, KIAA0319L, KIAA0513, KIAA0753, KIAA1143, KIAA1328, KIAA1586, KIAA1958, KIAA2013,
KIDINS220, KIF13B, KIF14, KIF15, KIF16B, KIF18A, KIF1A, KIF1B, KIF1C, KIF20B, KIF21A, KIF22, KIF23, KIF26A, KIF27, KIF2A, KIF2C, KIF5A, KIF5C, KIF6, KIF7, KIFC1, KIFC2, KIFC3, KIN,
KIRREL1, KIT, KITLG, KIZ, KLC1, KLC4, KLF10, KLF11, KLF13, KLF16, KLF3, KLF5, KLHDC10, KLHDC4, KLHL17, KLHL20, KLHL21, KLHL26, KLHL27, KLHL36, KLHL8, KLK13, KLK3, KLKB1, KLLN,
KLRG2, KMT2A, KMT2B, KMT2E, KMT5A, KMT5C, KNSTRN, KNTC1, KPNA3, KPNA4, KPNB1, KRABD3, KRABD4, KRABD5, KRCC1, KREMEN1, KRI1, KRR1, KRT16, KRT8, KXD1, KYAT3, L2HGDH, L3MBTL1, L3MBTL2,
LACC1, LACTB, LAMA1, LAMA3, LAMA4, LAMB1, LAMB2, LAMP1, LAMP2, LAMP3, LAMTOR2, LANCL2, LANCL3, LAPTM4A, LARGE1, LARGE2, LARP1, LARP1B, LARP4, LARP6, LARS2, LAS1L, LATS2, LAYN, LBH,
LBR, LCAT, LCK, LCMT1, LDAF1, LDB1, LDHA, LDHB, LDHC, LDLR, LDLRAD1, LEMD2, LEMD3, LENG8, LEO1, LEPR, LETM1, LGALS1, LGI4, LGMN, LHB, LHFPL2, LHFPL5, LHX2, LHX6,
LHX9, LIG1, LIMA1, LIMK2, LIMS1, LIN37, LIN52, LIN54, LIN7B, LIN7C, LINS1, LIPE, LIPT2, LITAF, LIX1L, LLGL2, LMAN1, LMAN2, LMAN2L, LMBR1, LMBRD1, LMBRD2, LMF1, LMLN, LMNA,
LMNB1, LMNTD2, LMO4, LMTK2, LNX2, LOC102724159, LOC730098, LONP2, LONRF1, LORICRIN, LOXL2, LPAR3, LPCAT1, LPCAT2, LPCAT4, LPIN2, LPIN3, LPL, LRBA, LRCH4, LRFN3, LRIF1, LRIG1, LRIG3, LRP1,
LRP10, LRP11, LRP2, LRP2BP, LRP6, LRPAP1, LRPPRC, LRRC1, LRRC14, LRRC23, LRRC27, LRRC28, LRRC3, LRRC32, LRRC36, LRRC37A3, LRRC37B, LRRC42, LRRC45, LRRC46, LRRC4B, LRRC59, LRRC71, LRRC75B, LRRC8C,
LRRC8D, LRRC8E, LRRC9, LRRCC1, LRRIQ3, LRRK2, LRSAM1, LRTOMT, LSG1, LSM14B, LSM2, LSM7, LSS, LTAP1, LTBP3, LTBP4, LTC4S, LTV1, LUC7L3, LUZP1, LYAR, LYNX1, LYPD1, LYPD5, LYPD6,
LYPLA2, LYRM2, LYRM7, LYSET, LZIC, LZTS3, MACF1, MACIR, MACROD1, MAD2L1BP, MAD2L2, MADCAM1, MAFA, MAGED1, MAGED2, MAGI1, MAGI2, MAGI3, MAGIX, MAGOHB, MAK, MAK16, MALSU1, MAML1, MAML3,
MAN1A2, MAN2B1, MAN2C1, MANBAL, MANEAL, MANF, MAOA, MAOB, MAP1A, MAP1B, MAP1S, MAP2K1, MAP2K2, MAP2K4, MAP3K10, MAP3K11, MAP3K12, MAP3K13, MAP3K14, MAP3K21, MAP3K3, MAP3K6, MAP3K7, MAP3K8, MAP4K1,
MAP4K3, MAPK1, MAPK10, MAPK11, MAPK12, MAPK13, MAPK14, MAPK3, MAPK6, MAPK8, MAPKAPK3, MAPKBP1, MAPRE2, MAPRE3, MARCHF10, MARCHF2, MARCHF3, MARCHF5, MARCHF6, MARCHF8, MARCHF9, MARCKS, MARCOL, MARF1, MARK2,
MARS1, MARVELD1, MARVELD2, MAST1, MAST4, MASTL, MAT2A, MAT2B, MATCAP2, MATK, MATR3, MAU2, MAX, MAZ, MBD2, MBD3, MBD3L1, MBD4, MBD5, MBD6, MBIP, MBLAC2, MBOAT7, MBTD1, MBTPS1,
MBTPS2, MCC, MCCC1, MCEE, MCF2L, MCF2L2, MCFD2, MCM10, MCM2, MCM3, MCM3AP, MCM4, MCM6, MCM7, MCM9, MCMBP, MCOLN1, MCOLN3, MCRIP2, MCTP1, MCU, MDC1, MDFIC, MDK, MDN1,
MDP1, ME1, MEAK7, MECP2, MECR, MED13L, MED14, MED15, MED16, MED17, MED19, MED20, MED22, MED23, MED26, MED30, MED31, MED4, MED6, MED7, MED8, MED9, MEF2A, MEF2B, MEF2D,
MEGF8, MEGF9, MEIOC, MEMO1, MEN1, MESD, MET, METAP1, METAP2, METRN, METTL13, METTL15, METTL17, METTL18, METTL22, METTL23, METTL25, METTL25B, METTL2A, METTL2B, METTL3, METTL4, METTL6, METTL8, MEX3C,
MFAP3L, MFF, MFGE8, MFSD1, MFSD11, MFSD12, MFSD2A, MFSD8, MGAT1, MGAT4B, MGRN1, MIA3, MIB1, MIB2, MICAL1, MICALL2, MICB, MICU1, MICU2, MIDEAS, MIDN, MIEF2, MIEN1, MIER1, MIGA2,
MIMS1, MIMS2, MINDY1, MINDY3, MIOS, MIP, MIPEP, MIR9-1HG, MIS12, MISFA, MISP3, MITF, MKNK1, MKNK2, MKRN2, MLEC, MLLT1, MLLT10, MLLT6, MLPH, MLX, MLXIP, MMACHC, MMADHC, MMGT1,
MMP11, MMP15, MMP16, MMP2, MMP24OS, MMP25, MMS19, MMS22L, MN1, MNMIP1, MNT, MOAP1, MOB1A, MOB4, MOCS1, MOGS, MOK, MON1A, MON2, MORC2, MORC3, MORC4, MORN4, MORN5, MOV10,
MPC1, MPC2, MPDU1, MPG, MPHOSPH10, MPHOSPH8, MPI, MPLKIP, MPND, MPP1, MPP3, MPV17, MPZL1, MRC2, MRI1, MRM1, MRM3, MRNIP, MROH6, MRPL1, MRPL10, MRPL11, MRPL12, MRPL15, MRPL17,
MRPL2, MRPL21, MRPL32, MRPL37, MRPL38, MRPL39, MRPL41, MRPL44, MRPL45, MRPL47, MRPL50, MRPL51, MRPL52, MRPL55, MRPL58, MRPS10, MRPS14, MRPS15, MRPS18A, MRPS18B, MRPS18C, MRPS2, MRPS22, MRPS23, MRPS24,
MRPS27, MRPS28, MRPS31, MRPS35, MRPS5, MRPS6, MRPS7, MRPS9, MRRF, MRS2, MRTFA, MRTFB, MSANTD2, MSANTD4, MSC, MSH3, MSH5, MSH6, MSRB1, MSRB2, MST1R, MSTO1, MSX2, MT1X, MT2A,
MTA2, MTA3, MTAP, MTARC1, MTARC2, MTCH1, MTCL1, MTCP1, MTERF4, MTF1, MTF2, MTFR1L, MTFR2, MTG1, MTHFD1, MTHFD2L, MTHFR, MTHFS, MTHFSD, MTIF2, MTMR10, MTMR12, MTMR14, MTMR4, MTNAP1
